Organism: Homo sapiens
Source: Harmonizome dataset CCLE Cell Line Gene CNV Profiles (part 2 of 2)
Set type: cell line
Association: gene-cell line associations by copy number variation of gene across cell lines
Measurement: copy number variation by microarray

High copy number, continued:
PDPK1, NHS, AFG1L, LOC100422737, CCDC106, ZNF581, ZNF580, U2AF2, TEKT5, SETD1B, LINC01089, BEND3, ECRG4, HPD, RHOF, UXS1, SEC14L5, QRSL1, KLHDC1, RTN4IP1, ARHGAP6, LILRB2, TNNT1, PTPRH, DNAAF3,
SYT5, TNNI3, MIR548AX, RBBP7, S100G, RGPD3, CASP8AP2, LOC389906, ATF7IP2, OSTCP1, ST6GAL2, IL21R, FLJ21408, SRSF12, PNRC1, LOC63930, PM20D2, GABRR1, NEMF, KLHDC2, MIR193B, MIR365A, TENT5A, ZNF784, RPS9,
TERB1, ARHGAP23, UBE2J1, RRAGD, UBE3D, DOP1A, CTTNBP2NL, FUT9, LRRC36, TMEM120B, LOC440117, ZSCAN5A, PSMA7, PPL, TAF1L, SS18L1, PLEKHM1, LSM14B, TTYH1, ANKRD6, MTG2, SLCO4A1-AS1, SLCO4A1, NUBP1, TVP23A,
PSMD9, BCL7A, AK9, SRCIN1, CFAP251, CDK12, LYRM1, LINC00943, TXLNG, MIR4718, HS3ST4, FRMPD4, MIR4752, GABRR2, CTPS2, PLGLA, RNGTT, ZP2, LDAF1, MIR1257, MIR133A2, MIR1-1HG, MIR1-1, CRMA, RSL1D1,
GSPT1, KDM8, NSMCE1, MRTFB, TNFRSF17, PARN, RNF34, GRIK2, ANKS4B, ABCA15P, CRYM, CMTM4, DYNC1LI2, SNORD111, LINC00944, LINC00939, SNORD111B, COG4, SMG1P7, PPP1R12C, SF3B3, TCAP, PNMT, GSG1L, USP7,
TNP2, PRM1, PRM3, PRM2, NCK2, EPN1, EZR, ERCC4, IRAK1BP1, DEXI, HMGN3-AS1, CIITA, THUMPD1, NEUROD2, HRH3, IBTK, LOC100128554, DNAH3, LITAF, XYLT1, SHISA9, KCTD5, LOC285000, CAMKK2, ANAPC5,
ARSL, KDM2B, ELOVL4, TTK, ARL5C, IGSF6, METTL9, STARD3, PGAP3, SH3BGRL2, BFAR, PRKCB, MLXIP, TBX5, TBX5-AS1, SOCS1, PLA2G10, PHIP, HMGN3, SNN, MIR4758, BRAP, CCDC92, TPBG, DCUN1D3,
NBDY, DIABLO, B3GNT4, IL31, LRRC43, VPS33A, CNR1, CPPED1, RBBP8NL, XPO6, SLC7A5P1, RPS21, CABLES2, C16orf82, P2RX4, ARSD, ARSH, IL27, CLN3, APOBR, CDR2, NUPR1, SGF29, SULT1A2, PIR,
PIR-FIGF, SPN, QPRT, RMI2, HCAR3, HCAR1, DENR, BCAR4, TMEM233, HCAR2, PLXDC1, MIEN1, MIR4728, LCA5, CLEC16A, LOC81691, ERVK13-1, TBX3, P2RX7, AACS, UQCRC2, PDZD9, LINC01546, MXRA5, TXNDC11,
ACSM3, ERI2, OSBPL2, LINC01621, ATP6V0A2, DNAH10, SYAP1, MOSMO, VWA3A, GP2, UMOD, EEF2K, AMY2A, NOS1, GATA5, PRKX, DDX55, PDILT, ARSF, SBK1, RSRC2, C16orf54, ZG16, CDK2AP1, SBNO1,
HIP1R, VPS37B, CCDC62, KNTC1, RRN3P2, ADRM1, SNX29P1, KIF22, MAZ, PRRT2, CACNB1, RPL19, STAC2, PRKAB1, HSPB8, ABCB9, MIR4304, ARL6IP4, OGFOD2, LINC00934, HNF1A-AS1, HNF1A, ZC3H7A, OASL, C12orf43,
LAMA5, GRB7, TAF4, IKZF3, NFATC2IP, MIR4517, VSIG10, ALDH2, TAOK2, TMEM219, PTCHD1-AS, TLCD3B, FIMP1, ALDOA, DOC2A, HIRIP3, INO80E, PEBP1, ACADS, NLRP9, SULT1A1, SNRNP35, RILPL1, MIR3908, TMED2,
ACSM1, TMEM132B, ERBB2, MAPKAPK5-AS1, ADAM1A, LOC100507091, ERP29, TMEM116, KSR2, MTRFR, MPHOSPH9, CLIP1-AS1, GYG2, RILPL2, SUDS3, CDIPTOSP, CDIPT, PAGR1, MVP, SEZ6L2, ASPHD1, KMT5A, MIR1178, ARL6IP1, RPS15A,
RFC5, WSB2, BCKDHB, TUFM, MIR4721, CD19, RABEP2, SPNS1, LAT, DHX37, TESC, FBXO21, BICDL1, KCTD13, MIR4472-2, YPEL3, TBX6, PPP4C, GPR139, GDPD3, MAPK3, MIR620, MIR4700, UNC119B, LILRB3,
RFLNA, GDE1, ZNF664, MLEC, CABP1, TMC7, COQ7, MAP1LC3B2, SMG1, SPRING1, CLEC19A, PITPNM2, ZCCHC8, RNFT2, CLIP1, TMC5, RPL6, CIT, LINC00173, SRRM4, SPPL3, MED1, HRK, KATNIP, MECOM,
ATXN2L, MIR1972-2, MIR1972-1, SNX29, MIR4498, ASCC3, RAB35, MIR5188, UBC, RRN3P1, NTAN1, POP5, OTOA, KNOP1, BRI3BP, ACSM2A, ACSM5, ACAD10, ACSM2B, OAS3, OAS2, CCP110

Low copy number (1134):
OPHN1, KMT2A, ZNF767P, AUTS2, OR7E12P, ZNF195, CARS1, MRGPRG, MRGPRE, MRGPRG-AS1, PHLDA2, SNORA54, CDKN1C, SLC67A1-AS, SLC67A1, KCNQ1DN, TRPM5, CD81, TSSC4, TSPAN32, ASCL2, C11orf21, RHOG, PGAP2, NUP98,
MIR4687, FBXW11, TNFRSF10C, TSSC2, ZNF490, FMNL2, SERPINB11, TRIM5, TRIM34, TRIM6, TRIM6-TRIM34, KRTAP5-AS1, KRTAP5-4, KRTAP5-1, KRTAP5-2, DUSP8, CTSD, IFITM10, KRTAP5-5, FAM99B, KRTAP5-6, KCNQ1OT1, TH, INS, MIR4686,
OR52I2, OR52I1, OR51E2, TRIM68, OR51F1, OR51D1, OR51E1, NAP1L4, OR52K1, LOC100506082, TRIM21, CHRNA10, RRM1, ART1, OR52B4, OR52D1, UBQLN3, UBQLNL, OR52H1, OR51B6, OR51B2, OR51M1, OR52B6, OR51B4, OR51I1,
OR51I2, OR52E4, OR52N2, OR56A3, OR56A5, OR52E6, HERC2P9, OR56B1, OR52N4, CCKBR, OR10A5, SMPD1, MRPL17, APBB1, CAVIN3, OR6A2, OR2AG2, OR2AG1, CNGA4, GVINP1, OR56A4, OR56A1, LOC100289656, HNF1B, NSMCE3,
ORMDL3, LRRC3C, GSDMA, PSMD3, CSF3, KRTAP5-3, FAM99A, RRP8, ILK, TAF10, DCHS1, TPP1, GJD3, IGFBP4, NR1D1, RARA, CDC6, NXN, C11orf40, TMEM51, IGF2, INS-IGF2, MIR483, IGF2-AS, OR51F2,
OR51G2, OR51G1, OR52R1, OR51S1, OR51T1, OR52K2, OR52M1, ART5, MMP26, OR51L1, OR52E2, OR52J3, OR52A1, OR52A5, OR51Q1, HBBP1, HBD, HBE1, HBB, WHAMMP3, PWAR1, SNORD115-1, SNORD115-2, SNORD116-8, SNORD116-5,
SNORD116-7, SNORD116-2, SNORD116-6, SNORD116-25, SNORD116-27, SNORD116-21, SNORD116-10, SNORD116-12, SNORD116-24, SNORD116-26, SNORD116-22, SNORD116-23, SNORD116-28, SNHG14, SNORD116-4, SNORD116-1, SNORD116-20, SNORD116-19, SNORD116-18, SNORD116-11, SNORD116-13, SNORD116-15, SNORD116-14, SNORD116-17, SNORD116-16,
SNORD64, SNORD107, SNORD108, PWARSN, PWAR5, SNORD116-9, SNORD116-3, SNURF, SNORD115-3, NPAP1, GOLGA8IP, GOLGA8EP, HERC2P7, WIPF2, RAPGEFL1, TJP1, C11orf42, TRIM3, FHIP1B, TIMM10B, OR56B4, OR52B2, OR52W1, ARFIP2, DUSP14,
LHX1, C17orf78, DDX52, WHAMMP2, GABRA5, CNTD1, VPS25, WNK4, LINC00671, COA3, AOC2, BECN1, RAMP2-AS1, AOC3, AOC4P, RAMP2, PSME3, HSD17B1, NAGLU, CNTNAP1, PLEKHH3, CCR10, TUBG2, PSMC3IP, COASY,
MLX, TUBG1, EZH1, THRA, SNORD115-47, SNORD115-42, SNORD115-45, SNORD115-44, SNORD115-41, SNORD115-23, SNORD115-22, SNORD115-25, SNORD115-24, SNORD115-26, SNORD115-28, SNORD115-40, SNORD115-48, SNORD115-37, SNORD115-33, SNORD115-30, PWAR4, SNORD115-34, SNORD115-35, SNORD115-38, SNORD115-39,
SNORD115-31, SNORD115-32, TOLLIP-DT, MUC2, TOLLIP, HRAS, RASSF7, LRRC56, LMNTD2, CEND1, PIDD1, SLC25A22, RPLP2, POLR2L, SNORA52, TSPAN4, MUC6, EPS8L2, LOC171391, CHID1, GATD1, KRT10-AS1, KRT26, KRT25, KRT10,
KRT28, KRT27, KRT222, SMARCE1, TNS4, YWHAEP7, LSP1, TOP2A, SYT8, TNNI2, KRTAP4-9, KRTAP4-1, KRTAP4-3, KRTAP4-2, KRTAP4-5, KRTAP4-4, KRTAP4-6, MIR4298, EIF1, GAST, HAP1, KRT39, KRT23, KRT20, KRT32,
KRT35, KRT19, TNNT3, KRT15, KRT13, KRT36, KRTAP3-1, KRTAP3-2, KRTAP3-3, KRT40, KRT17, KRT14, KRT42P, FKBP10, KRT16, JUP, P3H4, KRT9, KRTAP1-5, NT5C3B, ODAD4, KLHL10, NKIRAS2, DNAJC7, CNP,
KLHL11, ZNF385C, KRTAP9-2, KRTAP9-4, KRTAP9-9, KRT38, LOC100505782, KRT31, KRT37, KRT34, KRTAP17-1, KRTAP16-1, TRIM22, NIPA1, HBG1, OR51V1, RNH1, PTDSS2, SIGIRR, PKP3, NLRP6, PGGHG, IFITM5, TUBGCP5, SNORD116-29,
GOLGA6L1, MSL1, CASC3, KRTAP4-7, MIR210, LOC143666, MIR210HG, NAP1L2, NAP1L6P, FAM226A, FAM226B, PHKA1, PABPC1L2B, PABPC1L2A, SYNRG, HPX, MIR2909, LOC440434, DHRS11, MRM1, ZNHIT3, PIGW, GGNBP2, GHDC, MIR5010,
RETREG3, KRT12, SNORD115-27, HERC2P2, MUC5B, CD151, CRACR2B, PNPLA2, SCT, IRF7, DRD4, CDHR5, TMEM80, AP2A2, RAD51B, CCR7, KRTAP9-1, KRTAP4-12, KRTAP4-8, MRPL23, LINC00974, KRTAP1-3, HCRT, KCNH4, HSPB9,
KAT2A, RAB5C, ACLY, DHX58, KRT33A, KRT24, IFITM3, IFITM1, IFITM2, KRTAP9-8, LOC283683, PHRF1, CHIC1, TSIX, XIST, MIR374A, MIR374B, MAP2K4P1, FTX, MIR421, MIR374C, CDX4, ZCCHC13, MIR545, BRCA1,
OR52L1, AATF, LINC00929, STAT5B, CAVIN1, ATP6V0A1, STAT3, MED24, SNORD115-20, UBE3A, BRSK2, DEAF1, DNHD1, KRTAP4-11, TTTY11, TALDO1, LAS1L, FRMD8P1, B4GALNT4, NDN, MKRN3, MIR4508, ANO9, PWRN1, MAGT1,
PGK1, CYSLTR1, PGAM4, COX7B, TAF9B, ARL17A, NSFP1, OR52E8, JPX, PBDC1, SLC16A2, UPRT, RLIM, SH3BP4, PDCD6IPP2, GOLGA6L7, STAT5A, MIR4715, SNORD115-14, SNORD115-16, SNORD115-17, SNORD115-21, SNORD115-18, SNORD115-19, SNORD115-15,
SNORD115-13, LINC00632, SOX3, CDR1, HBG2, OGT, TAF1, INGX, LOC100132741, LINC00891, NIPA2, ZC3H12B, ZC4H2, CNTLN, RPS4X, LINC00965, MAGEL2, ATP7A, FGF16, TGIF2LX, MAGEE2, MAGEE1, TTC3P1, MIR384, PSMD10,
RIPPLY1, PRPS1, DNAAF6, RBM41, ASB12, MTMR8, AMER1, STIM1, RNF122, DUSP26, H19, MIR675, MRPL23-AS1, NONO, ITGB1BP2, GJB1, ZMYM3, GCNA, CXCR3, CITED1, KRTAP9-3, AR, PIN4, ERCC6L, RPS26P11,
KRTAP1-1, P2RY10, MIR4328, RTL3, PSMD13, SIRT3, RIC8A, CIMAP1A, BET1L, HERC2, CPXCR1, TENT5D, NEXMIF, SNORA35, MIR1912, MIR1911, MIR1298, MIR448, MIR764, MIR1264, TEX13B, TCEAL6, BEX5, NXF4, GPRASP2,
IL13RA2, LUZP4, TSC22D3, VSIG1, COL4A5, TBC1D8B, NOX1, CSTF2, PWWP3B, XKRX, RADX, USP17L4, USP17L1, SNORD115-4, PWRN2, FHL1, MAP7D3, ADGRG4, BRS3, MIR934, HTATSF1, SNORD61, GPR101, RBMX, SRD5A1P1,
FGF13, ARHGEF6, CD40LG, RAB33A, ZDHHC9, UTP14A, MIR320D2, KRT33B, TTI2, MAK16, RBMY3AP, SLC7A3, AWAT1, GDPD2, ARR3, KIF4A, DLG3, PDZD11, RAB41, FOXO4, SNX12, IL2RG, CXorf65, MIR223, EDA2R,
NALF2, PJA1, TEX11, FLJ44635, TRPC2, GOLGA8S, LPAR4, INTS6L, SMIM10L2A, ZNF449, SMIM10L2B, ETDB, SH3BGRL, MIR548M, ZDHHC15, UBE2DNL, MIR4329, KCNE5, NXT2, RAB40AL, IRS4, COL4A6, LINC00630, ARMCX5, TMSB15A,
CT83, GPRASP1, ARMCX5-GPRASP2, GPRASP3, ZMAT1, SRPX2, CLDN2, TAF7L, SLC6A14, RPL36A-HNRNPH2, ARMCX4, ARMCX2, ARMCX1, HNRNPH2, CENPI, TIMM8A, BTK, AGTR2, RPL36A, GLA, TRMT2B, TMEM35A, RNF128, ALG13, TRPC5OS,
MORC4, NRG1-IT3, SNORD115-6, CT45A6, MMGT1, SLC9A6, LINC00892, FRAS1, IGBP1, TBC1D3H, ABR, ZIC3, MIR504, FGF13-AS1, MIR505, CXorf66, PLAC1, LINC00629, MIR450A1, MIR450A2, MIR424, MIR503, MIR450B, MIR542, MIR503HG,
PHF6, HPRT1, OR13H1, BCORL1, ENOX2, XPNPEP2, ZNF280C, AIFM1, SASH3, GPR119, SLC25A14, RBMX2, PRR32, RBMY1A3P, DCAF12L1, P2RY4, NLGN3, MED12, SNRPN, GPR174, ZNF75D, CT55, SMIM10, RTL8B, RTL8A,
RTL8C, MIR1277, POU3F4, ABCB7, BRWD3, HDAC8, SATL1, POF1B, ZNF711, CAPN6, ESX1, AMOT, ATG4A, TCEAL3, TCEAL1, TCEAL4, BEX2, BEX3, TCEAL9, RAB40A, SYTL4, TNMD, TCEAL2, TCEAL7, TCEAL5,
BEX4, PLS3, TCEAL8, SERTM2, ARMCX6, ARMCX3, TSPAN6, NUP62CL, PPP2CB, SNORD115-7, UBXN8, APBA2, SAGE1, GSR, RBPMS-AS1, CNOT7, FGF20, ZDHHC2, MIR676, NAP1L3, TPGS2, PABIR2, PABIR3, MOSPD1, CCDC160,
MIR18B, MIR92A2, MIR106A, MIR363, MIR20B, MIR19B2, IGSF1, APLN, SMARCA1, ARHGAP36, RAP2C, STK26, TFDP3, USP26, SOWAHD, RPL39, SNORA69, TMEM255A, IL13RA1, UPF3B, ZBTB33, RHOXF1, RNF113A, NKAP, NKAPP1,
ZCCHC12, SLC25A5-AS1, LONRF3, PGRMC1, SLC25A5, FGL1, FAM86B2, TEX15, SNORD115-43, SNORD115-29, SNORD115-36, SNORD115-11, MIR383, CYFIP1, ATRX, ITM2A, ZMAT4, NAT2, FAM66B, MIR3148, SARAF, LINC00589, MBOAT4, HMGN5, RTL9,
RBMXL3, GUCY2F, CRIPTO3, DCX, TMEM31, NXF5, BEX1, PCDH19, MORF4L2-AS1, MORF4L2, DRP2, ZNF705G, VPS37A, VGLL1, RBPMS, TADA2A, AWAT2, FAM133A, LEPROTL1, MCF2, GPC4, ELF4, SMIM18, MBNL3, HS6ST2-AS1,
STEEP1, LAMP2, UBE2A, NDUFA1, ATP1B4, MIR766, C8orf48, POFUT3, PURG, FAM86B1, OSBPL5, TGIF2LY, HEPH, RTL5, DUSP4, MIR4287, INTS9, EXTL3, ESCO2, MIR4288, LZTS1, ATP6V1B2, INTS10, LPL, PBK,
LZTS1-AS1, LOC100128993, THOC2, SH2D4A, NAT1, PCM1, DCTN6, LINC02209, PDGFRL, PABPC5, CYLC1, SNORD96B, ZCCHC18, LOC286437, FAM199X, AMMECR1, SLC25A53, ACSL4, ARL13A, TMSB15B, TRPC5, H2BW2, KLHL4, MIR3926-2, MIR3926-1,
MIR3622A, MIR3622B, CLU, OTUD6A, LONRF1, ELP3, CUL4B, CT47A7, CT47A4, CT47A3, CT47A2, CT47A1, CT47A9, CT47A8, GLUD2, CT47B1, CT47A6, CT47A5, CT47A12, CT47A11, CT47A10, USP17L3, KRTAP2-4, NKRF, SEPTIN6,
AKAP14, LOC643486, DCAF12L2, ATP10A, KRTAP2-3, VSIG4, LOC286114, USP17L8, PNOC, FZD3, SLC18A1, SH2D1A, ASAH1, KRTAP2-2, KLHL13, WDR44, HDX, APOOL, LHFPL1, PLP1, SNORD115-8, CCDC25, TTTY18, TTTY19, CHRNA2,
TRIM35, PNMA2, F9, FBXO16, GPC3, FRMD7, MCTS1, C1GALT1C1, DOCK11, KIAA1210, WRN, ZNF395, KIF13B, NRK, GTF2E2, ADAMDEC1, MID2, CHRDL1, GLRA4, RAB9B, NXF3, SERPINA7, CDK14, EPHX2, SLC25A43,
XPO7, NPM2, FGF17, DOK2, SFTPC, REEP4, LGI3, PHYHIP, MIR320A, POLR3D, NKX3-1, STC1, PIWIL2, LOC286059, GABRG3, HMBOX1, DEFB134, SORBS3, C8orf58, PDLIM2, BIN3-IT1, XIAP, NEFL, NKX2-6, NEFM,
ADAM7, TBX22, CHM, MSR1, MIR3978, TEX13A, GFRA2, CT45A5, OCA2, SCARA3, PTK2B, GNRH1, ATP11C, ADRA1A, ACTRT1, MIR548I3, NUGGC, NUDT18, HR, DMTN, MSN, RHOBTB2, TNFRSF10B, LOC254896, TBC1D3C,
LOC100129520, KRTAP2-1, LOC100128714, KCTD9, CDCA2, PPP2R2A, YIPF6, FIRRE, HS6ST2, FHIP2B, ENTPD4, EBF2, DPYSL2, EGR3, CCL4L1, CCL4L2, BMP1, RBMY2EP, TMEM164, HTR2C, KIF25, MYO19, BNIP3L, DOCK5, LOC100507156,
LINC00208, RALYL, TNFRSF10A, R3HCC1, TNFRSF10A-DT, SLC35G5, TTTY10, EIF1AY, PPP3CC, PPP1R3B, MIR4660, ERI1, TXLNGY, BCORP1, TDH, TRMT9B, PAK3, XRCC6P5, LRCH2, MTUS1, MIR124-1, MIR124-1HG, MIR597, CHMP7, TNFRSF10D,
KCNQ1, DEFB135, CLDN23, LOC100506990, SLC7A2, NEIL2, SLC39A14, GABRB3, MIR548AN, MIR1322, MIR598, TTTY14, FAM167A-AS1, PCDH11Y, BAGE, CWF19L2, FAM86B3P, DEFB136, SNORD115-5, SNORD115-9, SNORD115-12, OR51A7, SOX7, PRAG1, DEFA5,
FAM90A2P, TTTY13, BIN3, FAM66E, SNORD115-10, PEBP4, C8orf74, MIR5583-2, MIR5583-1, MTMR9, MIR4659A, MIR4659B, GATA4, DGAT2L6, MFHAS1, ZFY, DEFA3, CCAR2, RPA4, CCL3L1, CCL3L3, SNORD109A, SNORD109B, XGY2, SRY,
LOC100287015, RPS6KA6, LOXL2, GS1-24F4.2, AGPAT5, TNKS, SCARA5, LOC646214, GOLGA6L6, GOLGA8CP, LOC157273, STMN4, RTL4, DEFA4, CTSB, EDA, OCRL, PRSS55, DEFB1, RPS4Y1, NHSL2, STAG2, ADAM28, FFAR3, KDM5D,
NBEAP1, PINX1, BLK, CSGALNACT1, LINC00278, CXADRP2, MTMR7, XKR5, DEFA6

Gene set: MDAMB361
